gastric adenocarcinoma
Mus musculus, Rat Genome Database disease ontology annotations

A stomach carcinoma that derives from epithelial cells of glandular origin.

Identifier: DOID:3717
Synonyms: adenocarcinoma of stomach; cancer of stomach, adenocarcinoma; stomach adenocarcinoma
Parent terms: is a adenocarcinoma; is a stomach carcinoma
Child terms with annotated genes: gastric papillary adenocarcinoma (2); gastric diffuse adenocarcinoma (1); gastric cardia adenocarcinoma (2); gastric tubular adenocarcinoma (2); Gastric Adenocarcinoma and Proximal Polyposis of the Stomach (2)
Evidence codes: IMP mutant phenotype; ISO sequence orthology

Genes annotated directly (56):
- Stat5a (signal transducer and activator of transcription 5A): exacerbates, ISO PMID:33042401
- Arid1a (AT-rich interaction domain 1A): disease progression, ISO PMID:25717252 | exacerbates, ISO PMID:22808142 | severity, ISO PMID:24293408
- Gpx1 (glutathione peroxidase 1): exacerbates, ISO PMID:24228025 | susceptibility, ISO PMID:27957666
- Kmt2d (lysine (K)-specific methyltransferase 2D): ISO PMID:30177394
- Cdh1 (cadherin 1): ISO from ClinVar PMID:10211998 | severity, ISO PMID:24293408
- Cdk12 (cyclin dependent kinase 12): exacerbates, ISO PMID:31523177
- Ptprz1 (protein tyrosine phosphatase receptor type Z, polypeptide 1): ISO PMID:16338072
- Ppp2r1a (protein phosphatase 2, regulatory subunit A, alpha): ISO from ClinVar PMID:25741868
- Cat (catalase): ISO PMID:31396300
- Stat5b (signal transducer and activator of transcription 5B): exacerbates, ISO PMID:33042401
- Map2k4 (mitogen-activated protein kinase kinase 4): severity, ISO PMID:10854223
- Birc7 (baculoviral IAP repeat-containing 7): exacerbates, ISO PMID:31964418
- Hnrnpa0 (heterogeneous nuclear ribonucleoprotein A0): severity, ISO PMID:23007704
- Il6 (interleukin 6): ISO PMID:31396300
- Stat3 (signal transducer and activator of transcription 3): ISO PMID:33042401
- Apoc1 (apolipoprotein C-I): ISO PMID:21267442
- Gpx4 (glutathione peroxidase 4): susceptibility, ISO PMID:27957666
- Alx4 (aristaless-like homeobox 4): severity, ISO PMID:27895854
- Naip2 (NLR family, apoptosis inhibitory protein 2): disease progression, ISO PMID:31964418
- Il1b (interleukin 1 beta): ISO PMID:31396300
- Pten (phosphatase and tensin homolog): ISO from ClinVar PMID:10866302
- Stat2 (signal transducer and activator of transcription 2): ISO PMID:33042401
- Plce1 (phospholipase C, epsilon 1): ameliorates, ISO PMID:24796667
- Nras (Nras proto-oncogene, GTPase): ISO from ClinVar PMID:16291983
- Erbb2 (erb-b2 receptor tyrosine kinase 2): ISO from ClinVar PMID:18413839
- Calr (calreticulin): ameliorates, IMP PMID:25619450
- Xiap (X-linked inhibitor of apoptosis): disease progression, ISO PMID:31964418
- Ubr5 (ubiquitin protein ligase E3 component n-recognin 5): ameliorates, ISO PMID:27590582
- Amigo2 (adhesion molecule with Ig like domain 2): ISO PMID:15107827
- Mapk14 (mitogen-activated protein kinase 14): disease progression, ISO PMID:32243890 | exacerbates, ISO PMID:30238991
- Pik3ca (phosphatidylinositol-4,5-bisphosphate 3-kinase catalytic subunit alpha): ISO from ClinVar PMID:15016963; ISO from ClinVar PMID:17376864; ISO from ClinVar PMID:22209294; 1 more
- Xpo1 (exportin 1): ameliorates, ISO PMID:30115935 | exacerbates, ISO PMID:28373767
- Lrrc56 (leucine rich repeat containing 56): ISO from ClinVar PMID:11150980
- Ptpra (protein tyrosine phosphatase receptor type A): ISO PMID:16338072
- Stat4 (signal transducer and activator of transcription 4): ISO PMID:33042401
- Slc7a5 (solute carrier family 7 (cationic amino acid transporter, y+ system), member 5): ISO PMID:21501294
- Apoc3 (apolipoprotein C-III): ISO PMID:21267442 | disease progression, ISO PMID:27002935
- Abca13 (ATP-binding cassette, sub-family A member 13): susceptibility, ISO PMID:27366209
- H2-Aa (histocompatibility 2, class II antigen A, alpha): susceptibility, ISO PMID:9506344
- Stat1 (signal transducer and activator of transcription 1): exacerbates, ISO PMID:33042401
- Cd44 (CD44 antigen): disease progression, ISO PMID:16425351
- Rtel1 (regulator of telomere elongation helicase 1): susceptibility, ISO PMID:27366209
- Birc3 (baculoviral IAP repeat-containing 3): disease progression, ISO PMID:31964418
- Birc2 (baculoviral IAP repeat-containing 2): exacerbates, ISO PMID:31964418
- Mir31 (microRNA 31): ISO PMID:21658006
- Cdkn2a (cyclin dependent kinase inhibitor 2A): ISO from ClinVar PMID:10491434
- Irf1 (interferon regulatory factor 1): ISO PMID:9679752
- Stat6 (signal transducer and activator of transcription 6): exacerbates, ISO PMID:33042401
- Rnf43 (ring finger protein 43): severity, ISO PMID:30380024
- Pmepa1 (prostate transmembrane protein, androgen induced 1): ISO PMID:11568975
- Cdc73 (cell division cycle 73, Paf1/RNA polymerase II complex component): exacerbates, ISO PMID:18080135
- Mir20a (microRNA 20a): ISO PMID:27756776
- Rnaset2a (ribonuclease T2A): disease progression, ISO PMID:32528897
- Trp53 (transformation related protein 53): ISO PMID:30554333
- Rac1 (Rac family small GTPase 1): exacerbates, ISO PMID:23485997
- Ptpn13 (protein tyrosine phosphatase, non-receptor type 13): ISO PMID:10660140 | disease progression, ISO PMID:32536826

Further genes annotated to more specific terms (7):
- Smo (smoothened, frizzled class receptor)
- C3 (complement component 3)
- Xrcc1 (X-ray repair complementing 1)
- Psca (prostate stem cell antigen)
- Gli1 (GLI-Kruppel family member GLI1)
- Apc (APC, WNT signaling pathway regulator)
- Alb (albumin)
